# Dpy19l1

Organism: Mus musculus
Source: miEAA, NPInter mature

microRNAs (6):
mmu-miR-877-3p, mmu-miR-1894-3p, mmu-miR-872-3p, mmu-miR-138-5p, mmu-miR-139-3p, mmu-miR-455-3p
